chlorpyrifos
Homo sapiens, DSigDB

Evidence: text mining of abstracts

Genes named with it (29):
- AATF (apoptosis antagonizing transcription factor): PMID 25070415, 22259850, 24447827, 20350597, 20449724, 20334963
- ACHE (acetylcholinesterase (Yt blood group)): PMID 23566370, 22085162, 22401178, 23930102, 23998309, 19850121
- ALB (albumin): PMID 21430920, 22316628, 20395308, 21430918, 23123253, 23333651
- APEH (acylaminoacyl-peptide hydrolase): PMID 23535398, 24150492, 23545134, 22986948, 24291005, 20221871
- CD4 (CD4 molecule): PMID 23020043, 24098434, 20865049, 21209794, 23300519, 23078415
- CROT (carnitine O-octanoyltransferase): PMID 20334963, 21787625, 23435687, 24867707, 24766444, 19937914
- CYGB (cytoglobin): PMID 21521795, 23448056, 24798379, 24530164, 23193012, 24351812
- CYP2B6 (cytochrome P450 family 2 subfamily B member 6): PMID 24798379, 22775490, 24351812, 22287024, 20429463, 21514354
- CYP2C8 (cytochrome P450 family 2 subfamily C member 8): PMID 21129432, 23036741, 21514354, 22352331, 22352331, 21818541
- DDT (D-dopachrome tautomerase): PMID 23054794, 24000760, 23871819, 20979383, 22624402, 22101977
- GPX1 (glutathione peroxidase 1): PMID 22439320, 22310847, 22634289, 23312461, 20381572, 22209726
- GSTK1 (glutathione S-transferase kappa 1): PMID 21076870, 22236720, 24581378, 21605564, 20429465, 22522784
- HBB (hemoglobin subunit beta): PMID 21976341, 21316849, 24098434, 20513335, 21531060, 19822554
- KAT5 (lysine acetyltransferase 5): PMID 21673326, 22683313, 19907334, 22425525, 22975224, 19223938
- LDHA (lactate dehydrogenase A): PMID 20684993, 20870695, 21983276, 23878805, 22477165, 23402859
- MPG (N-methylpurine DNA glycosylase): PMID 20540793, 24952656, 23509239, 23840474, 22868717, 22463465
- NHS (NHS actin remodeling regulator): PMID 20434249, 21796926, 21969345, 22326381, 22504747, 23409687
- NR5A2 (nuclear receptor subfamily 5 group A member 2): PMID 22947518, 24011534, 21993543, 22057931, 20389118, 25019507
- PALLD (palladin, cytoskeletal associated protein): PMID 22854518, 21953307, 20628738, 23001848, 24000760, 24809911
- PLXNA3 (plexin A3): PMID 20692364, 22938489, 23654227, 23946294, 23435687, 19660846
- PON2 (paraoxonase 2): PMID 21521795, 22370355, 22805851, 20562809, 24150492, 21673326
- PPIG (peptidylprolyl isomerase G): PMID 24723132, 23036741, 24573775, 21514354, 23702303, 22835727
- REXO1L1P (REXO1 like 1, pseudogene): PMID 22126615, 24595736, 21864906, 21194722, 22477165, 24095956
- ROS1 (ROS proto-oncogene 1, receptor tyrosine kinase): PMID 22784817, 21862103, 23416140, 22771950, 24793810, 24979751
- SLC7A1 (solute carrier family 7 member 1): PMID 21076870, 24064262, 21625485, 21430928, 20684993, 22439320
- SOD1 (superoxide dismutase 1): PMID 21076870, 24064262, 23062944, 22710426, 23850137
- SPINK1 (serine peptidase inhibitor Kazal type 1): PMID 23073111, 23819296, 22440639, 24556341, 22057931, 23973405
- TRAPPC9 (trafficking protein particle complex subunit 9): PMID 24218898, 22749112, 23524272, 21655147, 21262527, 19724304
- UROD (uroporphyrinogen decarboxylase): PMID 19843638, 24653332, 20413956, 21894040, 23774485
